Organism: Homo sapiens
Source: TFLink, small- and large-scale evidence (part 2 of 4)

Targets, continued:
CDK9, ANXA2R, GRK5, ATIC, EEF1D, EIF3A, AHCYL1, THNSL1, DCAF11, ZBED8, SLX4, NHSL1, ZBTB21, FASN, ZNFX1, BMPR1A, RBIS, PLD6, CC2D1B, TNFRSF6B, FBXO39, ZBTB46, CALR, MAT2B, ESAM,
KDM3B, NIPSNAP3A, RPS8, DARS2, PGLS, OSTF1, SPICE1, NOC3L, E2F5, PURA, KRT13, KCTD11, CETN2, TRAJ11, HLA-DRA, P2RX6, MSLNL, CABP1, STIL, NPDC1, WWTR1, GPATCH1, EIF3B, RPGR, KREMEN2,
ELK3, NFATC2, TMEM208, UCP2, SLC9B2, ARC, SLC35D4, SPAG4, GLI1, GUK1, ANKHD1, CRKL, SPATA20, KAT14, TMEM147, JMJD4, BLTP2, RNASEL, OSBPL7, VPS45, MR1, ICA1, ABCD4, PDCD4, DTNBP1,
SPTSSA, CCDC33, EPRS1, CAPRIN2, MYO1F, MAP4K1, NKIRAS1, HAUS1, P2RY10, NRBP2, HOXB4, UPF3B, TBX18, CEP43, ZBTB24, MKLN1, FAM174B, XPO1, KLHL11, LMO4, ETV3, GADD45B, UBTD1, ZNF320, WNT1,
GGT7, MRPS2, SLC9A5, RGP1, HES6, ELOVL7, PIP5K1B, MST1R, ZNF260, FOXRED1, CLCC1, SEC14L5, PANO1, CCDC15, INTS6, INO80B-WBP1, FAM114A1, RNF38, EXOSC8, ACY1, SAMD4A, ZNF488, PLA1A, FANCG, ASIC4,
ARFGAP2, PLXNC1, KSR1, RWDD2B, NT5C3B, ZDHHC2, CRYBA2, MROH8, SH3BP1, ZCCHC7, BRD9, PALMD, MTRF1L, RAB5C, TNFAIP1, ZNF672, TNIP1, DEPDC5, SPEG, TNFRSF12A, ELP4, SDC3, RAD9B, CCL27, BTG1,
ECHDC1, PPP1CC, ANKHD1-EIF4EBP3, ELAVL3, DGKD, C2CD3, SLC2A12, FHIP1A, XXYLT1, PDHX, GPR68, EVI5L, C8orf76, PFKFB1, HDAC1, HEY2, ARL4A, ZNF788P, ARHGEF2, SCIMP, MBLAC1, SH3GL3, HMGN5, BTBD1, ZNF512B,
NCBP2AS2, DRC9, ARL16, PRSS35, NAPG, TBC1D22B, TBC1D15, MCRS1, PTER, ERG28, ERAL1, JPT1, GNPDA1, MAVS, TFB1M, RXRB, METTL9, TRNP1, EP400, NAIF1, TRAF3IP3, DDX41, MYO9B, HOXC9, ZNF334,
MDM4, FAM156A, CT55, ELOB, RBBP9, CD72, DOK2, PABPC4, MMP28, SCAMP4, CFAP57, ZFP69B, CCDC152, CHRM1, IFITM1, NEK10, SNX27, SLC4A1AP, GEMIN7, RAD51, TFEB, FBXO34, REXO5, STON2, UTP14A,
SPINDOC, ERRFI1, NKAIN4, CHP2, PRRC1, PSRC1, SNRNP35, FEM1C, ICAM4, TTL, DYNLL1, FBXO4, SLC12A4, HADHA, INAFM2, ACVRL1, UXT, COG3, RIGI, RRN3, CARD19, RTEL1, ASRGL1, SNAPC3, METRNL,
FLAD1, THUMPD3, GSTM2, PPP2R3C, AFG2B, TTC21A, NIBAN1, COMMD3-BMI1, CC2D1A, AKR1A1, RPS18, KRTDAP, SHISA8, ATP13A3, ZNF732, RITA1, PHRF1, SAMD14, AURKB, TRIM22, HS3ST3A1, PCBP4, WDR31, GBP4, TRMT112,
FAM50A, NEIL2, SRFBP1, PCDHGB1, TUBG1, ANKZF1, SCAPER, SLC67A2, POLR2M, CCDC83, ZNF311, PROKR1, PRIMPOL, PRKRIP1, UPK3BL1, GBA2, MSANTD2, USP54, BUB1, CETN1, PPP2R5B, CLDN15, PBRM1, HSPE1, MELK,
MRPS28, SLC6A6, DLG4, KHSRP, CAV1, ADPRS, H2AC25, SLC9A9, AVPI1, MBD4, TRMT10A, PLXNA2, SLC38A5, UQCC5, HARS1, ALDH3B2, ANKRD31, ORMDL2, AKAP17A, RAB11A, PRPF39, EEF2, FEM1B, VAV2, KBTBD7,
PPARA, TUBGCP2, RPS6, PCCA, GEM, DCUN1D2, PARP11, TESK1, AATF, UBE2D3, SYNGR1, DSN1, SPG21, PKN3, MLKL, DNAJC3, NAPEPLD, CEP97, PHF20L1, ZNF622, CTSD, RHOC, PRRT3, VMAC, FAM227A,
TRAJ36, MC1R, PTPRCAP, GNPTAB, RASSF4, ENC1, H2AC20, ITPKA, SLC47A2, TRAJ50, NCAPH2, HPS5, MRPL43, C8orf74, PRRT1, RPS6KA4, NMT2, ZNF384, TMEM11, ZKSCAN2, DNPH1, SUMO3, CCDC18, SLC25A23, RRP36,
ABCA6, ARHGEF16, RBM15B, EPB41L4B, SEPTIN1, DTD2, MRPS34, MEI1, SCN9A, ABHD12, SLC29A3, MTCH1, TIMM10B, ROR2, NADK2, TFRC, STAG2, FUT7, DHFR2, PPP1CB, ALDOC, MDH2, FGF13, SLC35E1, ZNF10,
MSTO1, SGK2, PIGQ, PC, DUSP18, NKAP, RAB10, KHDC1, TYROBP, CRYBG1, FBXL5, BORCS5, ADH5, ZPBP2, NEXN, UNC119, DLEC1, MYSM1, ZNF343, TATDN2, E2F7, CUEDC2, ASF1B, OAS3, SHKBP1,
IMPA2, ATXN7L1, MPC1, THAP11, PACRG, ADAMTSL4, CCNI, EHD2, PNRC1, YTHDC1, CNTNAP2, C3AR1, ZNF100, RICTOR, PFDN5, OTOP2, BTLA, ANXA5, MCCC2, PSMA3, ZBTB8A, PYGB, USP11, SVBP, RPL30,
ITGAX, COQ5, PKN2, SEC61B, RNF146, SLC66A3, SPTAN1, HGS, SLC25A24, PLAGL1, HACL1, TRMT10C, SLC25A18, IL15RA, TARS3, ARRDC3, SPAG8, TSEN2, SNRPD1, MED14, UNK, PLA2G15, HMGXB4, SYP, ZNF497,
NAA10, NDUFAB1, NT5DC4, TNKS2, SAR1B, DUS3L, AGPAT4, ATF2, RBM33, PMEL, PAAT, SKIC2, MRPL11, FCHSD2, TP53RK, CCT2, EMP2, DEAF1, MCAM, ST20, CLGN, AMER1, TSPAN17, PDIA6, ZSWIM6,
PKM, PDCD10, SP5, LLGL1, SLC35F6, ZNF655, PLEKHG2, SYTL3, RTL8A, EXOSC2, RIPK1, SRP19, PCYT1A, ATP8B2, MAGEB2, CCDC27, STPG4, TMEM44, LAMTOR5, NUAK2, SPHK2, ARL6IP5, UBE2Q2, ANKRD62, SP3,
UBQLN1, HBEGF, KCTD7, TMCO6, DNAAF9, ZNF843, ZNF394, FBF1, TMEM184B, PHYKPL, FAM120A, POLR1D, TTPAL, HERC3, ACE, TMOD3, GTF3C6, HACD3, SCN2A, ARRB1, HAVCR2, SMARCA2, PARP12, MEF2B, ZNF146,
ARHGAP19, IVNS1ABP, CLCN6, ATF6, FBXO21, RSPH14, SSBP1, C17orf100, RNF14, ADNP, CERS6, MRPL2, EPHX1, ZNF397, VPS8, PTBP3, PBXIP1, GRIN2A, PRDX5, FADS2, C5AR2, FXYD4, SFXN5, PRSS21, AP2M1,
ZNF346, ZDHHC21, VWA5A, MAPK3, SEC31B, C5orf63, GGNBP2, VAT1, ING2, ENY2, PSMD9, DBNDD2, NEDD8, POU2F3, PLAUR, ARHGAP11B, NXPE3, CDK8, CD151, IQGAP3, CBX3, HOXB9, SORD, H2BC11, WASF2,
SSMEM1, PCGF3, TNFAIP2, TFG, TSPAN16, FAM24B, TINCR, IFI35, EML5, PPP1R14D, MARCKSL1, ZBTB44, LOC730098, SAR1A, OSGEP, VGLL2, SLC5A10, FNIP1, EXOC5, USP47, IRF5, COX7B, NDUFB8, IGLJ4, ZNF697,
PHLDA2, B4GALT1, CPNE5, PPM1J, SPATA33, MYNN, DUSP23, COG6, TSR2, MX2, PECR, SMIM5, AXDND1, ARID1B, GTPBP2, RPL8, GCHFR, FBXW7, VWA7, NTRK1, ZCCHC8, CLDND1, ACBD6, PCMTD2, BMP1,
RCOR2, CASP9, ENKD1, CLCNKA, RAB28, INHBE, WSCD2, LRP3, CLYBL, PDZD2, CCNDBP1, KANK1, PRDM10, PRKAB2, ESD, BAZ2A, YIPF3, DGKQ, IQCC, AK9, UCK1, ZBTB9, HMMR, UBR3, SENP5,
C6orf120, PITRM1, HYKK, CETN3, CCDC61, BEND6, STRADB, PKNOX1, PDE1B, LST1, SPTSSB, PITX1, ARHGEF11, SPNS1, PPP2R5D, ZFP92, FAM216A, SH2B3, EDEM2, HELB, HABP4, PLEKHO1, RABGGTA, ST3GAL1, ACLY,
IP6K2, NR2F6, RPTOR, NDFIP2, UBE2V1, CDPF1, INTS12, AHNAK, CIB1, EVA1C, RIPK2, OAZ1, ARHGAP21, GDPGP1, APOO, TOMM20L, SFPQ, ARRB2, LRRC40, DTWD2, CDR2L, NDUFV3, PROCR, BCOR, SDHAF1,
NPL, KAT5, HIP1, HARS2, P2RX1, UBXN7, NR4A1, RNPEP, TSNAX-DISC1, ATG3, AGK, EHD3, HNRNPC, PDCD11, LAMP1, PHLDB3, UBQLN2, USP53, ENDOG, SLC6A9, STEAP1B, TANGO6, ARHGAP24, GEN1, ARPC5L,
PMAIP1, EPOR, HEXB, PTPN11, MORN1, PPM1E, CDK11B, RASSF9, LARGE2, BCL6, KAT2A, SPG11, ARAP3, NSUN3, PIERCE1, WT1, SSH2, PPP1R3B, EXD1, ZNF3, ABCD2, SP110, PNPLA1, SLC66A1, PANX1,
UBE2D4, TPP1, UIMC1, SIRT3, PSMC2, C1QC, DUSP12, PSME4, CENPV, RABL6, PPP1R37, HAUS3, CHGB, NCKAP1L, RNF216, PTTG1IP, COQ3, ZC3H7B, AKAP8, RGS3, RPS6KC1, BTG2, NXPH3, PRELID3B, CCDC12,
ICMT, FOXO6, RMND5B, DNAJB12, TENT4A, BBC3, UMPS, RPIA, VCL, XTBD1, ITM2C, SNED1, IGLV3-32, ANTKMT, L3HYPDH, DUSP2, NDFIP1, LGMN, TNFRSF10A, CLECL1, POGK, LGALS3BP, APOOL, HFE, GDPD1,
GADD45A, GLIS1, LMBRD1, S100A10, RHBDD2, RASSF5, FMNL2, LOC102723971, MUS81, CEBPE, DCAF8, TPT1, POLR3GL, RPLP2, SMARCAL1, CIB2, KYAT3, JTB, KIF2A, THAP4, GORASP1, TRAJ28, UGP2, THAP12, NAA35,
ZNF408, NEU1, HBA1, ALG11, NT5C, PSAP, MTPN, DNAJB4, LRP5L, INF2, PPP1R16A, MOSPD3, MYBPHL, TEX14, STYK1, DUSP10, H1-5, ZNF821, ETS2, PSMD11, DNLZ, MINDY2, GDAP2, SNTB2, ALS2CL,
ZBTB4, PAK1, ATF6B, ART1, COMMD6, FBXL14, MEAF6, FGF9, TFE3, ZNF805, SF1, MECR, PDCD2L, MRPL32, NSRP1, TUBD1, DLL4, PRR29, SINHCAF, RCAN3, ZMYND12, NEURL3, GPR183, ZNF350, NMI,
UGT8, COL16A1, DMTF1, AK6, CLBA1, TCEA2, ATL2, MRPS16, SF3A3, KCNN4, CALU, MAP1LC3B2, CRABP2, JKAMP, RPL24, RTL8C, DENND6B, CCR1, NFKBIA, MT-CO1, VENTX, NUP107, HMGB1, HBD, ALKBH7,
TLCD2, LRRC41, CIPC, AKIRIN2, SDSL, HMX3, NBPF1, MSMO1, TOP3A, C12orf57, CASP3, AP1M1, LRTOMT, QPCTL, SKIL, ABL1, FBXL19, FBXO16, PERCC1, SUMO1, AHDC1, COL6A5, GPATCH11, LILRB1, MPRIP,
DELE1, CHTF18, TRAJ33, PREPL, CISD1, APOBR, ZNF776, RPL6, PNN, SLC30A1, CD27, NCOA5, CACNB1, CCNO, MMUT, ZNF586, SVOP, ZNF207, SLC22A14, FLT3LG, EIF2A, CRLS1, SOAT1, RHEBL1, KCNK13,
CCDC117, UNC79, AQR, RDH11, RFPL3S, MORF4L1, ANKRD45, IGHJ4, ACOT13, SMIM15, CDC25B, SEMA4F, AHNAK2, SOWAHD, BMS1, ZNF322, WBP11, BNIP1, ZNF25, RNPS1, GNB2, FIGNL1, NAA40, SLAIN1, FZD9,
GPAT4, CFAP157, TRAJ40, PCSK7, C3orf62, CCND1, CCDC102A, LRRC73, CBX2, LARP4B, MARCHF9, AKAP8L, SRSF5, KCNG3, SAMD5, TMEM87B, GALNT10, EIF1, MRS2, TCTA, RBM4, SLC36A4, PI4K2B, VIRMA, LIMD1,
PLOD1, NEK2, TRAJ54, ARHGEF9, EPN1, UBE2E1, WDR83, FANCM, IRF4, MARK2, MED13L, SAMM50, LAMTOR1, RAD54L2, ARID5B, AIFM3, DNAJB9, ZC3H7A, INTS6L, FIRRM, IFT140, GPR141, ADSS1, WNT2B, ACYP1,
ACO2, ITGA5, SPDYC, KCTD3, NUDT15, PWWP3A, GPR176, ZNF136, CENPK, BRICD5, ZNF195, NIF3L1, C11orf24, VDR, DKKL1, KCNN1, CRY2, RPS26, RTN4RL2, KAT6A, ATP6V0C, RAB6A, EXO1, TMEM9, MBOAT2,
XPC, LRRIQ3, PCCB, IGBP1, PPP2R1B, TMEM134, AGO1, UBE2K, C2CD5, HSP90AA1, RIC8A, S100A6, UBXN2B, IFT70B, PIGL, CFAP298, EPDR1, RPL32, N4BP2L2, UBE2E3, NDUFS2, YPEL5, KIF17, MAJIN, BCAS3,
TRMT6, FUNDC2, BZW2, TMEM120A, IGLV3-10, ZNF75A, SORBS1, THAP2, SIN3A, SLC67A1, RAD9A, SPECC1L, SMUG1, CNEP1R1, CUL1, DCAF7, KLHL30, DPM3, FHDC1, GPN3, SLC25A14, MSANTD1, TMEM54, SMC1A, ABHD1,
RPS24, EIF2AK4, PTPRF, LOC112694756, LRRC8B, TLNRD1, PAGR1, ARFRP1, FASTK, NSMCE3, NHERF2, ADO, ANXA11, COX7A2, ENTREP3, CSNK1G2, MAX, IL34, TRPC3, UBE3C, KCNIP3, MON1B, BET1, TGFBR3, DLL3,
TNK2, ARL4D, KLF6, PRR7, GMEB2, EMC4, GADD45GIP1, KIAA1671, VDAC1, NELFCD, RELL2, ZNF641, PRSS16, PLEKHG6, IRX5, KIF23, SMIM30, IL17RC, TMEM175, IL6ST, C8orf33, LRATD2, TMEM185A, MPLKIP, ZBP1,
ARID4B, KMT2A, XPO7, HJURP, MARS2, DUSP7, TRERF1, ENSA, RSU1, RBMX, C1orf53, ATP7B, TCEAL8, DGCR6L, HSF2BP, UBB, CD2AP, P4HA2, SUMF1, TATDN1, MADD, DNAJA1, PREX1, DDX47, GPX4,
CMTM3, ZSCAN26, SLC25A4, HYOU1, ADGRF3, RASL11A, ARFGEF1, NCS1, NUMBL, GIPR, SPPL2A, KLF3, RMDN3, ZNF764, PIK3CG, ASPHD1, XYLB, KLF16, ITM2A, EEF1E1, MAP3K11, NFAT5, ATP8A1, ZAR1L, ANAPC4,
MORC1, NPR1, TTLL13, FAAP20, SMYD2, HSD17B11, DSC2, MTHFSD, NDRG2, PARD3B, RRM1, WDR59, RNF207, BMP8A, B2M, CCDC22, GCA, RPL18A, ODAD4, SURF6, PDLIM5, MAN1B1, SHBG, TNPO3, BIRC5,
CFAP99, LRRC45, CSKMT, RAB2A, ZNF282, KCNA2, PDE3B, CHST12, TUBB1, DUS2, BYSL, ERCC6L2, NXPH1, HLCS, DERL1, RPS2, ZNF671, CNIH4, RBM3, GALNT5, SPPL3, GNPDA2, RPS6KB1, IFIT5, GPRC5B,
RNF181, FOXD3, CDH17, NDUFAF4, MAP3K4, CYC1, SGPP2, RPL36AL, AP3M1, LSMEM1, NR2C2, DYNC2H1, CISH, GINS4, TTLL1, INSYN2B, CAPN7, COXFA4L3, SPCS3, RAD23A, ZNF445, ILK, IFI6, PPP4R1, RPL22,
CELF3, UAP1, ELOA, RNASEH2A, ALS2, FAR2, CFAP52, CEP104, SRSF2, TOMM7, AMBRA1, SGK3, CLPSL2, LRRC75B, CCR5, FBXO30, APOE, NHSL3, RPLP1, EHBP1L1, SEMA4G, TTC29, HCN2, GLRA3, OCIAD1,
FBXL6, TIFA, FLYWCH1, CUL7, C15orf40, CDV3, HSP90B1, PHIP, IFT20, DCTD, NPLOC4, PIK3R3, ITGA7, SNX33, CYCS, PSMD4, ZCRB1, STAG3, GNAT2, MYCL, FKBP14, AZU1, EDEM3, GNAZ, SDAD1,
TTC39B, RAC2, MRPS5, EFNA5, STK3, RAB31, RELT, DSG2, ANKRD42, FGFR4, NPHP3, SPTA1, ANKRD36, OR10S1, IFT88, TCEANC, PDZD9, ZNF235, TDRD7, RGS19, POLR2B, KLK15, FECH, KIF13B, UVSSA,
SPATA6, GUCD1, RSAD2, POLL, COLGALT2, PDE4D, WASL, SKA3, TIMM8A, DIP2A, TMEM143, CYRIB, ZNF473, SELENOP, CFAP418, ING1, CCDC169, RNFT1, RGS14, MRPL20, LAMP2, CHP1, CCDC186, SPATA2, IL2RG,
FAM124B, HDAC3, FOLR3, ZNF692, COXFA4, TARS1, ZNF416, FDXR, LRIG2, TP53BP1, MUTYH, CDK6, FRAT2, WWOX, TMEM223, MBD5, DOLK, PRKCH, ZNF266, PEMT, FAM162A, INVS, LIPT2, ACOT8, RBBP6,
KIFC2, LRIG1, SNX21, TCF7, CAB39, SHROOM1, LEMD1, CRPPA, RNASE6, GP6, EIF5, CENPL, VAMP2, GCSAM, PNPLA8, PIGA, SMIM26, DLX4, KDM4D, PARP1, STN1, CDC34, IGF2BP1, GIGYF2, TEX9,
MEX3D, TMCC3, NMU, NUDT16L1, ZNF792, PLCL1, ARHGAP4, VAV3, NDUFAF1, RPUSD4, DNAJC25-GNG10, TENT2, LCN8, ANKRD10, GREB1, PPOX, CDC5L, BANP, MED6, SWAP70, PASK, SAYSD1, RSL24D1, C14orf180, AHSA2P,
POLK, PLPBP, SERF2, MPG, MPV17L2, TRMT11, BCL10, IGSF3, FUT8, RASAL2, KCNMB3, ADAM9, CPZ, ENHO, EPHX3, FNBP1, ATAD3B, PCMTD1, TUBA4B, TMEM97, CHRNA5, BLOC1S6, TSLIG2, SEMA6C, ZC3HAV1,
DHRS2, USP8, TGFBR3L, CIZ1, COL21A1, PHF6, ASNS, STARD8, DHDDS, TEF, KDELR1, BIRC6, ZNF700, RAVER1, PPME1, FKBP8, SYPL2, CHAF1A, CRAMP1, ANKS1A, LINS1, CNGA4, C4orf36, CBX1, KDM5A,
ARF4, LZTS2, MIER1, TRAF7, ADIRF, TEN1, TRIM39, DPP3, RCOR3, PEX12, CRIPT, TBL3, MS4A1, UPF2, NDUFC2-KCTD14, XPNPEP1, ZFPM2, KCTD20, GTF2IRD1, UBL4A, KMT2D, SDHD, NUP153, POGLUT1, CAAP1,
PHB1, SRCIN1, AP2A1, PRKCA, MSX1, C22orf46P, HINFP, TPM4, CKAP5, FUCA1, TRIM63, CMBL, UBE2D1, KIAA0319L, ADORA2B, COA5, ALG9, ARHGAP12, NUP58, RNF167, LMO2, BRF1, PEAK1, ARHGAP17, BCL2A1,
ARMC3, VWDE, ACAP2, MEX3A, GVQW3, RCL1, SLC25A22, ALDH3A1, TIMM50, TRIM6-TRIM34, CEBPZ, GSTK1, ZMAT2, MRPS7, CDKAL1, PAIP2, ANP32A, UBE2M, RGS9, WDR4, U2SURP, ZC3H18, MFSD2B, CCDC6, BCR,
ACER3, PTCH2, WDR44, ENPP3, TMEM169, PTDSS2, NAP1L5, GTF2F1, DNPEP, RLIG1, BRPF1, DNAJC28, NOG, FOSL1, ANO9, MCM5, CEP250, MIPOL1, EIF3I, ZNF653, QTRT1, SLC39A9, TRIM37, TFPT, PAN3,
GOLGA7, RTKN2, WNT10A, DUSP13B, HSPH1, ESF1, C16orf95, EIF4EBP3, EHD1, METTL2A, WNT7A, ZNF2, PGK1, TGFBRAP1, FAM20B, KATNBL1, DBF4, FPGT, GNB4, GPR3, SMARCD2, FARSB, URGCP, FAM241A, CSGALNACT2,
ZNF721, CCDC25, MTMR2, ABCC4, DBN1, OGA, CNOT11, SCAP, WIPF1, ACTR3B, ZNF703, EMD, COPG1, BTG3, TRAPPC6B, ZNF800, TTC8, FBH1, NAXD, KIF16B, SH2D5, ELF3, NUTF2, VPS36, TRIM14,
USP14, PRSS23, SUGP1, SNAPC2, ABHD6, PGAM1, MTERF1, PPARGC1B, NIPAL1, ORC3, FBRS, TMEM258, EEIG1, NRTN, TCF3, TTI1, VPS39, PITPNM2, SDC4, ZKSCAN5, NSD3, ITGB5, DCDC2B, ACER1, ZWINT,
COQ7, FAM111A, ADIPOR1, C22orf39, HSCB, UBE2Z, CBX7, STK26, CREB3L3, GNG2, RCN2, ULK1, CIAO2A, PHF20, PPP1R14B, ZCWPW1, ASCC3, KIF20A, E2F1, TRIM7, GPATCH4, LGALS12, PLEKHA6, ZNF664, A3GALT2,
PER3, TNKS, TMPPE, DTNA, SLC15A3, MISO1, TOP1, EMC8, MRPL3, AHCYL2, SGTA, NXT2, NT5DC1, MAPT, SLC35A4, F10, OAT, ASTL, BRK1, WHR1, C19orf84, SOCS3, LAMTOR4, PICALM, RAB3D,
RPL19, SDHAF4, ZNF229, SLC27A2, H3C15, CHRNA6, NUDT5, OXNAD1, TAB1, TMEM168, POC1B, AIDA, SLC35F2, ANGPTL4, TOMM5, EIF3D, SYCP2, CWF19L1, GALE, HPCA, TASP1, MCU, BCKDHA, WDR25, MRRF,
SLC41A1, SYF2, PDXDC1, SPMAP2L, SIAH1, ETFB, YARS2, UBE2O, RAB19, TLN2, PSTPIP2, UBA7, CDK11A, ZNF248, AMD1, DCAF17, STOX1, GPALPP1, CAPS2, FAM219B, ATF7, RRAGC, KDM7A, BCKDK, ACTR1A,
AKAP5, ZNF629, GPN2, CCL15-CCL14, AP1G2, PHYH, DHX32, B4GALNT1, HMCN2, PRNP, POLR1H, HMOX2, SLC16A10, ATP1B2, KMO, LARP7, NR2E1, SIVA1, TCF12, SHC4, MTIF3, MACO1, COX8A, RWDD1, TM2D2,
TMEM217, ELOF1, STAR, BRD7, BOLA1, ERCC2, ONECUT2, SMARCB1, AOPEP, C11orf21, NUDT4, RPP38, TKFC, LCA5, TMEM106A, LEMD3, ID2, SURF4, FLVCR2, TSPYL1, SIGLEC12, WDR89, ARPC4-TTLL3, SRF, RNF115,
CFAP97, SEC31A, CEACAM21, CCNYL1, NDUFA11, MRPS11, ORAI1, HES7, OSBP, MAPK14, PLSCR2, FUBP1, TBC1D4, CDKN2C, ZNF296, UBXN11, EFL1, MYCBP2, ADM, SLC7A6OS, DRC4, USP12, TRAV41, DNAJB14, TMEM62,
SYVN1, SLC26A2, APLP2, DNASE1L1, RB1, CD226, PTPRS, TNNT1, ZSCAN25, KDM6B, NUCB1, ANKRD13A, DCAF5, CCL3, ATP5MF-PTCD1, ZNF106, TMTC4, CCDC90B, TCEAL9, MEF2D, ZNF813, NSMF, SFN, PSMD2, AREL1,
CD164, ADAMTS7, GPSM3, GID8, S100PBP, BICDL1, PARP16, PDGFRB, FXYD5, PRKAR1A, FBXO11, DCTN5, ACAA2, CHORDC1, RPAP1, SLAIN2, PPP1R12A, RASGRP4, PVR, PSMG3, NME3, PSMD6, ELANE, CRNKL1, STAT2,
SLX9, CRLF2, RBM11, SNX13, RAD1, LIX1L, USP31, ATF5, TRAJ45, FCER2, RPL17, RAB11FIP4, ASCC2, TMEM38A, SPA17, AFF3, PPP1R12B, THEM4, UBE2V2, NCDN, RAD54L, FXYD3, AGO2, ANKRD6, AP3B2,
MT2A, RAC3, ABTB2, RMI1, KNSTRN, LRP11, NAGPA, WDR81, SCP2, ST3GAL2, DCTN4, FNDC3B, METAP1, MICOS10, NUP43, ELP2, MTTP, MAIP1, ZNF689, MINDY3, EEF1AKMT1, HRAS, MAGIX, BRINP2, GOLM2,
ARMC10, TSSK3, NSD2, ARHGEF15, LCN6, ROM1, YAF2, COL23A1, LRRC23, CDKN3, KIAA1958, DDA1, HMGA1, AGTRAP, CBX4, PTTG1, LITAF, APOLD1, ABTB1, MGAT4B, HLA-DMA, CFLAR, ZNF324, NR1D2, TAF12,
KIF14, GALNT4, PCOLCE, NUP210L, NCBP3, TRAF2, CEP170, TCTN3, DEPDC7, PEX26, CANX, SLC31A1, HARBI1, WBP2NL, CLNK, ELAC1, NUCKS1, ABHD10, GTPBP8, IDH1, KIF3B, UNC13D, ZFYVE27, USP1, GOLPH3L,
HJV, NOP53, KCNH8, VAMP1, FOXP1, CD8A, KCND1, MPC2, CA8, INTS1, PPP1R21, CS, MEMO1, MRPS18B, RAMP1, ADRA1B, TSTD2, ZSWIM7, TMEM232, SDCCAG8, BAZ1B, ERBB2, RAE1, EIF4ENIF1, SMAD5,
PLCG2, GRN, CASTOR1, RMDN1, PRKCB, CAPN14, TC2N, LSM3, PRPF38B, RAB36, ADGRA2, TIGAR, RIPOR2, CORO1B, CCNT2, DDX24, MCPH1, NKTR, TAF13, SPESP1, MVK, IBTK, SLC9A1, GTPBP10, ABCA2,
GSTCD, SF3A1, PIGO, GTF3C2, TTC21B, POLR3C, CYREN, MEGF9, FLII, C19orf38, ZNF613, TMA16, DLX1, ACVR2A, SHOC2, USP9X, ZNF644, SLC35G2, TNFRSF19, GGCT, POM121C, RRP1, HRC, UBE2Q1, SLC38A2,
ZNF670-ZNF695, SEC63, TIGD4, MBOAT1, NRAS, TICAM1, SLC38A7, ALPK1, TCEA1, PPP1R3F, CSRP2, CWC25, CHRD, MED25, FHIP2A, TMEM160, DIMT1, CDNF, KCTD19, H2BC12, HEXD, UBA6, LONRF3, TP73, ASB8,
ICAM5, BMF, CENPS, TMUB1, DNAJC10, CEP135, EOLA2, CLIC1, HELQ, USP21, NKAPD1, NOP9, MTA2, KIF3A, ROPN1L, CCDC110, YPEL2, TRIM44, NOP56, TFF1, ZNF668, CTTNBP2, STARD10, FYRD1, KDF1,
ITGB7, SAFB2, DECR1, POLR2E, PSMB7, MFSD6L, GMPS, PDHB, PRKAR2A, BCAT1, PISD, BLOC1S1, NFE2L3, TERF2IP, SGSM2, PEX19, VIPAS39, NDUFB3, SPAG5, KLF11, PRDM15, WBP4, B3GALT4, FXYD7, GLIPR1L2,
NEK5, ATP7A, CNGA1, FOXJ3, HAMP, NOC4L, CZIB, TMBIM4, TNRC6C, ACSF3, FBXL8, VASP, LYRM2, CHML, PMIS2, APLF, SLC25A37, RBM8A, ATP6AP1L, COMMD7, CEP170B, ACAT1, GBX1, SH2B2, MRPL34,
ZNF367, BMP2K, DHX38, OFD1, CENPF, ST3GAL6, RNF141, NOX5, AQP3, ANKRD54, ZFR, NDUFB5, COPS7B, STX5, ZNF646, COPS6, RCE1, GRPEL1, ICAM1, DYNLRB1, DEPP1, SH3GL1, MTFR1L, KIF18B, KANSL3,
PDZK1, NPPC, SMCHD1, EXOC3, HDAC9, GNG5, SETX, CNOT1, PRDM4, AP1S2, TDRKH, MED15, THRB, CALHM3, LSM6, TM6SF2, BAZ2B, SBNO1, PITX3, MSANTD3, MSI2, LYSMD2, ARHGDIG, DHCR7, BEX4,
TWNK, PIM2, BUB3, GNG13, KHDRBS1, RFXAP, ZNF768, MYL6B, LSM10, TNIP2, CSF3, WBP1, CDH24, GTF3A, SEL1L, PFN4, SDF2, PHKB, CYSRT1, UMODL1, KLHL12, PRKCI, MDK, GPATCH8, KPNA5,
NDUFAF2, CLPTM1L, OTUD1, CPAMD8, C16orf46, LRATD1, GXYLT2, SUGP2, CCDC47, PLEKHF2, AMIGO2, NID1, MRPL36, TMBIM1, DDX20, CASZ1, GNG3, ZNF620, EXOC4, FSIP1, KHDC4, NRP2, NFU1, TMEM39B, ZFP91,
MTMR9, OAZ2, CCDC57, RBAK, NCOA1, RACK1, BAG3, SPMIP8, PCYOX1L, APPL1, CACNB3, BIVM-ERCC5, LHB, NRARP, MSH3, PSPH, IGF1, FAM13A, TTC5, PPP1R18, ADHFE1, SPRYD4, RAB11FIP3, KATNA1, TMEM106B,
DOP1B, ZBTB7A, PHF2, PANK3, THBS1, NICOL1, SYAP1, RGPD2, LYRM4, DDX27, ZRANB2, C5orf47, POLE, DECR2, SLC30A5, FRG1, WNK2, PJA2, PGAM2, IRAK1, SMYD5, SPOCK1, MARCHF4, TCAF1, CSTF2T,
SRP68, TUFM, ALDH5A1, STK38L, RHOB, PTPN18, NBPF12, EFCAB6, ETV1, LIN52, OBSL1, TCAP, ZNF232, HGH1, MAEL, KBTBD4, NGDN, WFS1, PREP, IP6K1, CHD6, NR2F2, ANKRD37, EEF1G, BRAP,
PARD6B, CIAO3, MYH9, GPANK1, BCL2L13, PACS2, SNAP23, DCAF4, TOB1, ATP13A4, NAA16, GALR2, RPRD2, SRPRA, MAPRE2, CENPW, AIF1L, ZNF101, SNX19, TOR2A, FIBP, ADM2, CMC4, SOHLH2, TSLIG1,
PTGR3, WAS, AP2B1, ELAPOR2, PLEKHM2, ADNP2, FGF22, JOSD1, CLEC2D, ZNF48, ATP5MK, INO80, RSL1D1, PROSER3, UBE2L5, GSK3A, XRCC6, NDST2, HOOK3, CCDC71L, ARIH2, DNAJC16, RREB1, CALB2, NUP85,
ZNF33A, FSD2, SACK1A, GALNT11, ADAR, TANGO2, PET117, NHLRC4, STRN3, ARL2, PSMA2, IL5RA, RPS25, CFH, LYZ, RPL27, PUSL1, DESI1, MAN2B2, ZNF221, ANXA3, DFFB, S100P, NIPA2, MEIOSIN,
CCDC138, ZNF84, BCL2L12, RALGDS, ZNF823, GRIK3, ZNF45, NRXN2, STIMATE-MUSTN1, STOML2, RRAGB, SMAP1, SLC4A2, TXNRD3, COQ10A, LRIF1, CHCHD1, CNOT6L, IFT56, MICALL2, ITPR2, TAOK3, GSKIP, ZNF284, HACL2,
TRMT2A, GTF2E1, CYBA, CHIC2, GRK4, EIF2B4, DYNLT2B, TPBGL, BIRC2, COL5A1, GATA1, SPRYD3, TM7SF2, CDCA2, PLCXD2, HUWE1, ZFP36, ZNF20, PRRC2C, MTHFD2L, TMEM60, F5, RAB5IF, PDE11A, TMED9,
GPR146, ALKBH6, NUDT4B, ZFYVE28, NUFIP2, ZNF304, ITGB1BP2, FBXL3, GPR180, METTL3, IDH2, DCAF15, SRGAP2, TPH2, MACIR, ZNF317, MNT, VRK1, CARMIL2, BCL2, PFDN2, RAET1E, HGSNAT, EPG5, KCNMB4,
TMEM102, MCUB, TMED8, IFT80, METTL25B, BBS1, ZNF337, C2CD2, N4BP3, TMED4, JADE1, PALM3, PHPT1, SNAI1, PACSIN3, DYNC1I1, TTC1, CELSR3, XPA, MED20, BNIP2, ZNF419, IFIH1, JPT2, RAB39A,
GFER, TBC1D24, RBM12, CDC25A, RPP30, TTBK2, HINT3, LRRCC1, INKA2, OGFR, ANXA6, NUP93, AP5S1, VPS9D1, SPATA32, TMEM234, TPK1, OSER1, PAFAH1B2, CBR4, ODR4, GFOD1, NUDT1, ZNF280B, NFE2L1,
PNMT, LYL1, TMEM186, TBR1, MESD, SGK1, NFE2, NUP62CL, POU6F1, FOXN4, TFDP2, HIGD2A, TGDS, TCTN1, C20orf204, H2AC14, STK11IP, MATCAP1, APBB1IP, UBALD1, DUSP19, ELN, DMXL1, PIK3R4, TAP2,
OSTC, NBEAL1, OR51B5, RELN, SP140L, PACC1, MCM3, RADIL, TBP, DNAL1, PI4K2A, SUOX, ZFAND2A, RPA1, ATP11A, USP27X, KCNK5, ZNF407, CHST13, LCTL, ATPSCKMT, PRRT2, ECT2, PLCL2, CHMP5,
PSMC3, PAQR7, GMPPA, WDFY3, CIC, DBI, MAP4K3, ARHGAP22, KCNB1, THRAP3, KCNH3, C9orf40, NSUN6, ATP6V1E1, MAS1, CD83, PPDPF, RAP2A, DRAXIN, NCBP1, MRPS21, IGHV3-21, TMX1, GRK2, SLC35H1,
SLC25A15, RNF126, ORC5, COG1, MGAT5, CCDC86, PHF24, PMS1, AGRN, UQCR10, SDK1, SEC23IP, PPM1A, ZMAT3, PWWP2A, BACE2, FGD1, OR2AT4, TRAJ25, NUTM1, MRPS24, LPAR5, TBCB, LLPH, AKR1B15,
RAB3GAP2, TMEM94, ACBD7, KIAA0319, TSEN15, BCDIN3D, FSAF1, ZNF837, SELENOI, SC5D, EI24, SRMS, PPT1, DAB1, DDX19A, TMEM108, PRKAG1, GNB1L, STAT6, MDC1, BHLHE23, GUSB, RCHY1, KRT19, OR52B6,
KAT2B, MS4A6E, EAF1, LTN1, BDP1, ZKSCAN3, APEX1, ASB6, XRCC2, PDE12, POLR3D, FCF1, LRRC25, TDRD3, SPMAP2, ZBTB20, NAPA, PIP5KL1, RECQL5, CDK3, DDN, NFKB1, ITSN1, ADRA2B, BLZF1,
ZDHHC6, SETD6, DZIP3, CCDC3, ZMAT5, R3HCC1L, SAMD13, IGLV3-21, KLHL24, RTL10, PIK3CA, MYG1, PPP2R1A, SPN, LCT, MRPL54, TMPRSS11F, RFNG, NRCAM, COPZ1, RAF1, FCRLA, SYNJ2BP-COX16, EXOSC4, UBE3A,
CSTPP1, DHX16, MICALL1, AFTPH, HSD3B7, FOXP4, BCL11A, TBC1D32, XYLT2, MRPL14, ZEB2, CDH22, CNOT8, TMX4, FKBPL, PRPF18, FARP2, USP42, DFFA, ACTR3, RAC1, KCTD21, CD2BP2, HSPB1, EPB42,
RUFY2, HYCC1, FHL2, LAMB3, PLEKHO2, TTI2, MRPL24, H4C1, LZTS3, TRAJ48, PHC3, CSRNP1, EFTUD2, CD52, SLC25A36, DENND2B, RPL13A, HTT, RPS17, FUT5, ZBTB34, GIMAP2, EBI3, C20orf96, MIR1915HG,
ZNF16, TMEM141, RBPJ, PHGDH, PARK7, FAM8A1, CHD1, DLGAP4, BRD2, FAM234B, UBE2N, DVL1, ZNF605, GALK2, ZNF780A, CDC42EP1, CLPP, EPSTI1, CCDC24, RECQL, MTRR, PHF19, CD79A, GTF2H4, PNPLA3

Transcription factor: MTA3 (metastasis associated 1 family member 3)
